GLIS1 (GLIS family zinc finger 1) (part 7 of 7)
Homo sapiens, UniBind robust binding sites

Method: ChIP-seq peaks with a well-placed motif match, within 1000 bases of a transcription start site; from most of the collection's experiments

Genes with a site, most supported first, continued:
CAB39, ENSG00000270891, GCSIR, ENSG00000230385, ENSG00000235013, C2orf72, AC009407.1, PSMD1, HTR2B, ARMC9, AC017104.3, LINC00471, NMUR1, AC068134.2, EIF4E2, TIGD1, MIR5001, ENSG00000237126, GIGYF2, KCNJ13, ATG16L1, USP40, HJURP, ENSG00000237784, ENSG00000280744,
SH3BP4, AGAP1, GBX2, GBX2-AS1, COPS8, COPS8-DT, AC112721.2, RAMP1, SCLY, ILKAP, IFT54, HDAC4, COPS9, AC124861.3, PPP1R7, PASK, FARP2, NEU4, LOC124905349, ENSG00000235151, LINC03100, ENSG00000291147, C20orf96, SOX12, CSNK2A1,
RAD21L1, SDCBP2, LOC100289473, TMC2, SNORD110, PTPRA, UBOX5, FASTKD5, ITPA, ENSG00000289494, AP5S1, BMP2, PLCB1-IT1, SNAP25, SNAP25-AS1, MKKS, FLRT3, KIF16B, OVOL2, AL160411.1, KAT14, PET117, DTD1, RNU6ATAC34P, AL049648.1,
ENSG00000233492, ENSG00000279082, ENSG00000278410, PAX1, ENSG00000230400, LOC124904963, THBD, CD93, LINC03125, LINC01431, CST9, LINC01721, FAM182A, AL078587.1, AL078587.2, FRG1BP, HM13, AL110115.1, TPX2, ENSG00000289492, ENSG00000226239, TSPY26P, POFUT1, PLAGL2, KIF3B,
ENSG00000287850, ENSG00000286311, CDK5RAP1, ENSG00000288878, E2F1, ZNF341, LOC124904890, XPOTP1, ITCH, ENSG00000289720, ENSG00000231034, NCOA6, MMP24, C20orf173, FER1L4, ROMO1, NFS1, RBM39, ENSG00000289872, DLGAP4-AS1, RAB5IF, MTCL2, RBL1, AL136172.1, SNORA71D,
SNORA71E, ADIG, ENSG00000289012, ARHGAP40, DHX35, ENSG00000261431, AL023803.3, RN7SL615P, EMILIN3, IFT52, Z98752.4, GTSF1L, JPH2, MIR3646, ENSG00000168746, CCN5, RIMS4, STK4, STK4-DT, SEMG2, AL021578.1, TP53TG5, PIGT, EPPIN, WFDC8,
WFDC10A, MIR3617, UBE2C, ZSWIM1, ZNF334, GAPDHP54, LOC100131496, LOC101927377, ENSG00000289329, AL354813.1, LINC00494, ARFGEF2, SNAP23P1, CSE1L, CSE1L-DT, ENSG00000226284, STAU1, DDX27, ENSG00000283529, ENSG00000290421, PTGIS, SNAI1, PEDS1-UBE2V1, PEDS1, DPM1,
MOCS3, KCNG1, ENSG00000231703, ENSG00000236352, MIR4756, MIMS2, AURKA, CSTF1, TFAP2C, RAB22A, ENSG00000291067, APCDD1L, APCDD1L-DT, GNAS-AS1, ENSG00000274491, ENSG00000275069, PRELID3B, EDN3, AL035250.1, AL389889.1, PPP1R3D, AL365229.1, ENSG00000275437, CABLES2, RBBP8NL,
LOC105372710, MIR1-1HG, MIR1-1, LINC00659, ENSG00000233838, GID8, YTHDF1, NKAIN4, FLJ16779, MIR4326, CHRNA4, LIME1, RNU1-134P, MIR1914, MIR647, UCKL1, PRPF6, AL355803.1, MIR6813, OPRL1, RGS19, ENSG00000286146, RBM11, HSPA13, NRIP1,
USP25, BTG3, LOC105372753, MIR155, ATP5PF, GABPA, AP001596.1, ADAMTS1, ADAMTS5, HEMK2, LTN1, RWDD2B, USP16, AF129075.2, ENSG00000156273, ENSG00000232118, TIAM1-AS1, MIS18A, URB1, ENSG00000256073, ENSG00000279690, OLIG1, AP000282.1, IFNAR1, ENSG00000289238,
DONSON, CRYZL1, ENSG00000237945, ATP5PO, KCNE1, LINC01426, RUNX1-AS1, ENSG00000159216, CBR1, ENSG00000289001, AP000688.3, ENSG00000226054, ENSG00000237646, RIPPLY3, LOC101928398, B3GALT5, B3GALT5-AS1, ENSG00000224388, ZNF295-AS1, UMODL1, TFF2, AP001628.2, PKNOX1, ENSG00000237864, HSF2BP,
RRP1B, TRAPPC10, PWP2, AP001062.1, ENSG00000289857, ENSG00000182912, KRTAP10-4, ADARB1, SSR4P1, LOC101928796, FTCD, ENSG00000228404, MCM3AP, YBEY, PCNT, PRMT2, ENSG00000225293, AP000547.3, TPTEP1, TMEM121B, LINC01664, BID, AC004471.1, CLTCL1, ENSG00000287146,
SEPT5-GP1BB, GP1BB, TXNRD2, DGCR8, MIR6816, ZNF74, KLHL22, TMEM191A, YDJC, AP000553.3, YPEL1, ENSG00000289564, IGLVV-66, ENSG00000233720, IGLVV-58, IGLV1-51, IGLV7-43, IGLVI-42, IGLV1-36, ENSG00000253631, IGLV3-21, ENSG00000253590, IGLC1, IGLJ7, LINC02556,
IGLL1, ZNF70, VPREB3, C22orf15, CHCHD10, SMARCB1, DERL3, AC253536.6, AC253536.3, SNRPD3, GUCD1, GGT1, LOC124905092, ENSG00000237601, LHFPL7, ASPHD2, ENSG00000278404, Z99774.1, MIATNB, ENSG00000275942, ENSG00000276991, ENSG00000289489, AL121885.3, CCDC117, LOC102723305,
AC000035.1, NF2, UQCR10, CASTOR1, SF3A1, CCDC157, PES1, DUSP18, RN7SL633P, INPP5J, PIK3IP1, ENSG00000228839, YWHAH, YWHAH-AS1, AL021937.4, TIMP3, LARGE1-AS1, LINC01399, AL008635.1, MIR3909, Z82244.2, RBFOX2, APOL3, APOL4, APOL2,
IFT27, PVALB, MFNG, POLR2F, C22orf23, SOX10, SLC16A8, TPTEP2-CSNK1E, ENSG00000228620, ENSG00000286144, KDELR3, DDX17, TOMM22, ENSG00000228274, CBX6, PDGFB, MGAT3, MRTFA, SLC25A17, ENSG00000213857, ZC3H7B, CSDC2, LOC105373044, PMM1, SREBF2,
MIR33A, SMIM45, RRP7BP, A4GALT, SCUBE1-AS2, Z82214.1, MPPED1, EFCAB6, EFCAB6-DT, SULT4A1, PNPLA3, PARVB, PARVG, ENSG00000279642, ARHGAP8, Z95331.1, ATXN10, WNT7B, ENSG00000235159, ENSG00000289044, MIR4763, MIRLET7B, PPARA, GRAMD4, TRCR1,
ENSG00000226954, PIM3, AL022328.1, TUBGCP6, ENSG00000288871, HDAC10, MAPK12, PLXNB2, AC000050.1, SETMAR, EGOT, LMCD1, ENSG00000227110, SRGAP3, SRGAP3-AS4, RPUSD3, IL17RC, ENSG00000288550, CRELD1, EMC3, ENSG00000180385, ENSG00000291224, TATDN2, ENSG00000272410, ENSG00000289763,
GHRL, SLC6A11, SLC6A1, TAMM41, TSEN2, MKRN2OS, RAF1, ENSG00000290072, AC034198.2, LINC02022, NUP210, CHCHD4, TMEM43, SLC6A6, NR2C2, FGD5-AS1, RBSN, ENSG00000289750, CAPN7, COL6A4P1, SH3BP5, COLQ, AC027129.1, ANKRD28, AC090945.1,
LINC00690, RAB5A, EFHB, UBE2E2-DT, UBE2E1, RARB, RNA5SP125, RBMS3-AS3, FBXL2, LOC124909362, STAC, GOLGA4, GOLGA4-AS1, ITGA9, VILL, ACAA1, SCN5A, LOC105377035, RPSA, LOC105377043, RPL36P20, CCK, VIPR1, LOC124906232, HHATL,
HHATL-AS1, SNRK, ZNF445, ZNF852, CLEC3B, TMEM158, LZTFL1, AC099782.2, CCR2, SCAP, RPL17P16, CDC25A, NME6, ENSG00000289043, CCDC51, TMA7, MIR711, MIR6824, CELSR3, IP6K2, LAMB2, KLHDC8B, USP4, GPX1, APEH,
CDHR4, TRAIP, IFRD2, TMEM115, LOC101928965, AC096920.1, ENSG00000289504, MANF, ENSG00000288988, DCAF1, ENSG00000272762, ABHD14A-ACY1, ABHD14A, TWF2-DT, TWF2, NISCH, STAB1, GNL3, PBRM1, GLT8D1, SPCS1, ITIH3, ITIH4, MIR8064, SFMBT1,
ENSG00000280417, DCP1A, SELENOK, ENSG00000289063, CACNA2D3-AS1, AC121764.1, SLMAP, ENSG00000283511, DNASE1L3, ACOX2, FEZF2, SYNPR, PRICKLE2-DT, LRIG1, KBTBD8, AC020655.1, TAFA4, TMF1, UBA3, ENSG00000240265, EIF4E3, GPR27, ENSG00000285708, PROK2, LOC105377156,
CCDC137P1, LINC00877, LINC00870, GXYLT2, RNU7-19P, CHMP2B, MIR4795, ZNF654, LOC128031834, EPHA3, NSUN3, DHFR2, EPHA6, LOC124909397, ARHGEF28P1, FILIP1L, ALCAM, ABHD10, CCDC80, CD200R1L, RMP64, NEPRO-AS1, BOC, MIR4446, QTRT2,
CCDC191, ATOSBP1, ZBTB20-AS5, ZBTB20, AC026341.1, ENSG00000288896, PLA1A, GSK3B-DT, GPR156, POLQ, EAF2, IQCB1, MIX23, WDR5B, ENSG00000242531, WDR5B-DT, PARP14, HSPBAP1, UMPS, ENSG00000288713, ZNF148, ENSG00000289324, AC092902.2, LOC124909426, TXNRD3,
NUP210P1, ENSG00000288769, LINC01471, RNU2-37P, RUVBL1-AS1, DNAJB8, ENSG00000279507, ISY1, ISY1-RAB43, ENSG00000288996, MIR6826, ENSG00000206417, MARK2P19, H1-8, LOC124906284, ENSG00000249846, FAM86HP, COL6A6, ASTE1, NEK11, DNAJC13, TOPBP1, ENSG00000291042, SRPRB, AC080128.2,
AC016931.1, ENSG00000241438, PCCB, NCK1, NCK1-DT, SOX14, AC007159.1, PIK3CB, LOC124909439, SLC25A36, GK5, AC072028.1, U2SURP, U2SURP-AS1, PLOD2, AGTR1, WWTR1, WWTR1-AS1, COMMD2, PFN2, LINC01998, ENSG00000244541, TSC22D2, ERICH6, ERICH6-AS1,
ENSG00000244668, AC078816.1, MBNL1, MBNL1-AS1, DHX36, PLCH1, ENSG00000242017, SSR3, RPL35AP10, ACTRT3, AC078802.1, LRRC31, ENSG00000244039, AC026316.2, ENSG00000279673, NCEH1, AC108667.2, NLGN1, ENSG00000226779, PIK3CA, PIK3CA-DT, ENSG00000240429, ACTL6A, SOX2, ENSG00000289435,
ENSG00000278026, ATP11B, ENSG00000240063, B3GNT5, ABCC5-AS1, ABCC5, AC131235.3, CLCN2, THPO, ENSG00000289500, CHRD, AC107294.1, AC107294.3, ENSG00000288576, VPS8, TMEM41A, TMEM41A-DT, SENP2, LINC02052, RPL39L, MASP1, LOC101929130, IL1RAP, GMNC, CCDC50,
LINC02026, CPN2, ATP13A3, ENSG00000233058, ENSG00000231770, LSG1, FAM43A, LINC01972, LINC01968, MUC4, ENSG00000224614, ENSG00000289747, ENSG00000260261, PCYT1A, UBXN7-AS1, FBXO45, WDR53, SENP5, ENSG00000289446, MELTF-AS1, SDHAP4, RPL35A, ZNF718, PDE6B, ENSG00000272927,
ATP5ME, MYL5, AC139887.1, AC139887.5, CTBP1-DT, AC147067.1, FAM53A, HTT-AS, FAM86EP, ENSG00000253917, ENSG00000284727, ENSG00000290888, ENSG00000289414, PPP2R2C, MRFAP1, BLOC1S4, ENSG00000245468, SORCS2, HTRA3, ENSG00000284648, ENSG00000249219, WDR1, RNA5SP155, ENSG00000289865, ZNF518B,
ENSG00000287154, BOD1L1, MIR5091, ENSG00000250634, ZBED11, ENSG00000288606, PROM1, TAPT1, TAPT1-AS1, LAP3, KCNIP4, ZCCHC4, SEL1L3, SMIM20, ENSG00000288940, PGCKA1, KLHL5, ENSG00000180610, RHOH, LINC02265, CHRNA9, ENSG00000289761, ENSG00000249216, PHOX2B, PHOX2B-AS1,
ENSG00000285454, BEND4, ENSG00000260519, OCIAD1, USP46, USP46-DT, SCFD2, COMMD5P1, PAICS, PPAT, SRP72, ENSG00000289393, SPINK2, ENSG00000250384, EPHA5, EPHA5-AS1, UTP3, PF4V1, ENSG00000250339, ENSG00000233860, CCNI, ENSG00000289496, MRPL1, ANXA3, BMP2K,
BMP2K-DT, PAQR3, ENSG00000249307, BMP3, PRKG2, AC124016.2, HNRNPDL, ENOPH1, MIR575, ENSG00000270842, PLAC8, COQ2, ABRAXAS1, ENSG00000250546, PTPN13, ENSG00000284968, PYURF, PIGY, PIGY-DT, BMPR1B, ENSG00000249599, STPG2, TSPAN5, ENSG00000260641, EIF4E,
AC019131.1, LAMTOR3, CISD2, CENPE, HADH, CYP2U1-AS1, LEF1, OSTC, SEC24B, SEC24B-AS1, MCUB, CFI, ENSG00000285330, ENSG00000288913, ZGRF1, LARP7, ANK2, ENSG00000228814, LOC102723896, ARLN, SMIM43, PP12613, BLTP1, FGF2, FAT4,
INTU, HSPA4L, LOC101927259, SCLT1, PCDH10, PCDH10-DT, PCDH18, AC112236.2, MGST2, SCOC, ENSG00000196951, RNF150, SMARCA5, ZNF827, LSM6, SLC10A7, ENSG00000288998, POU4F2, MIR4799, ENSG00000287292, LRBA-AS1, SH3D19, AC080078.1, FBXW7, MIR4453HG,
MIR4453, TMEM154, PLRG1, FNIP2, PSME2P3, NPY1R, FAM218A, KLHL2, TLL1, DDX60L, ENSG00000251171, ENSG00000289249, ENSG00000229204, GALNT7, GALNT7-DT, GLRA3, SPCS3, SPCS3-AS1, ENSG00000289149, ENSG00000289520, AC108169.1, AC019193.3, ING2, IRF2, IRF2-DT,
AC099343.4, ENSG00000271538, ENSG00000286256, MIR4455, AC093824.2, CFAP97, LRP2BP, ANKRD37, UFSP2, CFAP96, FAM149A, MTNR1A, ENSG00000272297, AC122138.1, ENSG00000271307, ENSG00000250053, CEP72, ENSG00000249650, AC026740.1, TERT, LINC01511, MRPL36, ENSG00000250529, RN7SKP73, ICE1,
ICE1-DT, AC027343.3, LINC02226, MIR4458HG, AC091965.1, ENSG00000279075, ROPN1L, ENSG00000250600, ENSG00000250106, CTNND2, TRIO, FBXL7, AC026785.3, TAF11L3, TAF11L12, CDH6, AC022447.2, MTMR12, ZFR, SUB1, TARS1, ENSG00000249572, RXFP3, ENSG00000250914, RAD1,
BRIX1, DNAJC21, PRLR, UGT3A2, SLC1A3, NIPBL, NIPBL-DT, CPLANE1, CPLANE1-AS1, NUP155, MIR3650, RPL37, OXCT1, ENSG00000248668, GHR, PRELID3BP5, AC008875.3, HMGCS1, NNT, ENSG00000248092, MRPS30, MRPS30-DT, ISL1-DT, NDUFS4, ESM1,
SLC38A9, AC008914.1, ENSG00000248727, SETD9, LOC101928505, DEPDC1B, ENSG00000287434, ERCC8, NDUFAF2, LINC03152, DIMT1, RNF180, SREK1IP1, CWC27, ENSG00000248846, AC024581.1, ENSG00000248884, LOC124900198, KGD4, ENSG00000213830, CCDC125, ENSG00000253536, ENSG00000251604, BTF3, ENSG00000272525,
NSA2, GFM2, FAM169A, ENSG00000271714, HMGCR, AC008897.2, POC5, CRHBP, AGGF1, ENSG00000285000, ZBED3, WDR41, AC108482.1, JMY, TENT2, LINC01455, MTX3, THBS4, RPS23, COX7C, CCNH, ENSG00000285190, MIR9-2, MEF2C-AS2, LYSMD3,
ARRDC3-AS1, ARRDC3, AC026780.2, GLRX, AC020900.1, LNPEP, LIX1, RGMB-AS1, CHD1, ENSG00000248236, ENSG00000248928, SLCO4C1, GIN1, PPIP5K2, FBXL17, ENSG00000286503, CAMK4, STARD4, STARD4-AS1, EPB41L4A-AS3, LINC02200, KCNN2, CCDC112, FEM1C, CDO1,
ARL14EPL, LOC124900192, AC113418.1, CEP120, GRAMD2B, ALDH7A1, PHAX, MARCHF3, C5orf63, ENSG00000279446, ENSG00000250080, PRRC1, ENSG00000250603, CHSY3, ENSG00000251680, LYRM7, LINC02863, SHROOM1, LOC105379178, AC010307.3, RPS13P6, XTBD1, JADE2, DDX46, MTND4P12,
MTND5P11, ENSG00000263963, PITX1-AS1, AC034206.1, LOC107986453, ENSG00000164616, TRPC7, SPOCK1, KLHL3, NPY6R, WNT8A, NME5, BRD8, KIF20A, ETF1, ENSG00000289155, ENSG00000280987, SNHG4, MATR3, MZB1, SPATA24, SMIM33, STING1, ENSG00000254363, HBEGF,
AC008438.2, SLC4A9, ANKHD1, ANKHD1-DT, ANKHD1-EIF4EBP3, EIF4EBP3, SRA1, IK, NDUFA2, MIR3655, DND1, VTRNA1-2, VTRNA1-3, PCDHA10, PCDHAC1, PCDHGA11, PCDHGC4, FCHSD1, ENSG00000287726, DELE1, RNF14, GNPDA1, ENSG00000274721, ENSG00000277968, RNU7-156P,
RPL35AP17, POU4F3, TCERG1, PPP2R2B, JAKMIP2-AS1, JAKMIP2, SPINK14, SH3TC2, MIR584, SH3TC2-DT, CSNK1A1, SLC26A2, HMGXB3, TIGD6, NDST1, MYOZ3, ZNF300, SLC36A1, AC011374.1, GLRA1, MIR3141, THG1L, AC025437.3, AC091979.1, RNF145,
AC134043.2, UBLCP1, ENSG00000288764, TTC1, FABP6, ZBED8, SLU7, PTTG1, HMMR, NUDCD2, MAT2B, ENSG00000253978, RARS1, SPDL1, INSYN2B, GABRP, RANBP17, FGF18, FBXW11, ENSG00000288799, CREBRF, RNA5SP200, BOD1, NSG2, MSX2,
DRD1, SFXN1, HRH2, TSPAN17, ZNF346, LMAN2, ENSG00000248996, ENSG00000272459, TMED9, OR1X5P, AC106795.2, COL23A1, CLK4, ZNF354A, ZNF354B, ENSG00000250999, LTC4S, MGAT4B, MRNIP, MRNIP-DT, RASGEF1C, LINC01962, ENSG00000250222, ENSG00000247049, LINC03066,
IRF4, FOXC1, LINC01600, LINC02521, SERPINB1, SERPINB6, ENSG00000229282, BPHL, PSMG4, TGILR, ENSG00000216657, CDYL, CDYL-AS1, RPP40, LYRM4-AS1, FARS2, LYRM4, AL136361.1, AL139095.5, SSR1, ENSG00000219993, DSP, BMP6, ENSG00000217746, SLC35B3,
ENSG00000285219, PAK1IP1, C6orf52, MAK, ELOVL2, ELOVL2-AS1, ERVFRD-1, NEDD9, TMEM170B, AL157373.2, PHACTR1, LOC100130357, MCUR1, CD83, GMPR, RBM24, ENSG00000287559, ENSG00000288812, ENSG00000219314, FAM8A1, ENSG00000286885, DEK, ID4, AL512380.2, KAAG1,
MRS2, TDP2, ACOT13, RIPOR2, KATNBL1P5, SLC17A1, H3C1, H4C1, H3C2, H2BC5, ENSG00000289117, H2BC6, ENSG00000283064, BTN2A3P, BTN3A3, HCG11, ZNF322, GUSBP2, POM121L2, ZNF391, LINC01012, H2BC13, H2AC13, ENSG00000217862, ZSCAN16,
ENSG00000176933, ZKSCAN4, ZSCAN26, ENSG00000276302, ENSG00000289467, ENSG00000290051, ENSG00000286819, Z98745.2, SCAND3, SCAND3-AS1, ENSG00000287279, ENSG00000225173, LINC01623, ENSG00000224157, ENSG00000204709, OR2N1P, HLA-F-AS1, ENSG00000227758, ENSG00000273340, MCCD1P1, POLR1H, POLR1HASP, ENSG00000278773, PPP1R11, ENSG00000236405,
HLA-E, ABCF1, ENSG00000290047, ATAT1, NRM, MDC1, FLOT1, ENSG00000272273, HCG22, POU5F1, ENSG00000228432, HLA-B, AL671883.3, MICA, LINC01149, ENSG00000256851, MCCD1, ABHD16A, LY6G6D, MPIG6B, MSH5, CLIC1, MSH5-SAPCD1, VARS1, ENSG00000285565,
EHMT2, ZBTB12, SKIC2, NELFE, PRRT1, PPT2-EGFL8, LOC100507547, ENSG00000285085, AGPAT1, HLA-DOA, COL11A2, SLC39A7, RXRB, VPS52, RPS18, PFDN6, WDR46, DAXX, SYNGAP1, ZBTB9, ENSG00000274259, MIR3934, UQCC2, ENSG00000287089, CYCSP55,
SMIM29, SMIM29-AS1, NUDT3, RPS10, RPS10-NUDT3, SNRPC, TAF11, PPARD, FANCE, LHFPL5, MAPK14, BRPF3, ENSG00000246982, KCTD20, PXT1, RN7SL502P, SRSF3, ENSG00000285888, C6orf89, ENSG00000286672, MIR4462, GLO1, SAYSD1, ENSG00000231276, DAAM2,
LRFN2, UNC5CL, OARD1, LINC01276, TOMM6, GNMT, RRP36, SRF, DNPH1, ABCC10, MIR6780B, DLK2, TJAP1, YIPF3, POLR1C, XPO5, POLH, MRPS18A, AL136131.3, AARS2, RCAN2, RCAN2-DT, CYP39A1, SLC25A27, ENSG00000164393,
ADGRF4, IL17F, EFHC1, PAQR8, TMEM14A, GSTA4, RN7SK, LRRC1-DT, LRRC1, HCRTR2, HMGCLL1, COL21A1, LINC00680, LOC101927293, ENSG00000283352, PTP4A1, AL135905.1, LOC128125822, LMBRD1, COL19A1, FAM135A, FAM135A-AS1, SMAP1, NDUFAB1P1, LINC00472,
KHDC1, KHDC1-AS1, ENSG00000243501, ENSG00000290002, SLC17A5, CD109, CD109-AS1, CDC50A, TMEM30A-DT, HTR1B, AL356776.2, HMGN3-AS1, ENSG00000231533, SH3BGRL2, IBTK, PGM3, RWDD2A, PRSS35, RIPPLY2, AL139232.1, TBX18, SNX14, RPL7P29, ZNF292, LOC124901355,
GJB7, ENSG00000213204, CFAP206, ORC3, RARS2, SRSF12, PM20D2, PM20D2-AS1, GABRR2, UBE2J1, MANEA, MANEA-DT, GPR63, NDUFAF4, MMS22L, MIR2113HG, FAXC, PNISR, ENSG00000228506, USP45, TSTD3P, ASCC3, ENSG00000260000, HACE1, POPDC3,
PREP, ENSG00000286084, MTRES1, NR2E1, AFG1L, CCDC162P, FIG4, AK9, ENSG00000286691, RNU6-957P, AMD1, TUBE1, FAM229B, LAMA4, LINC02534, TSPYL4, TSPYL1, TRAPPC3L, CALHM5, RSPH4A, KPNA5, RFX6, ENSG00000287253, MCM9, AL137009.1,
ENSG00000272714, NKAIN2, TPD52L1, TRMT11, CENPW, RSPO3, MTCL3, ENSG00000255330, AL034349.1, PTPRK, ENSG00000289190, ARHGAP18, L3MBTL3, MED23, ENPP3, LOC100421775, ENSG00000223586, ENSG00000290029, LINC03002, HBS1L, LOC124901405, MYB, PDE7B, MTFR2, BCLAF1,
LOC124901408, IL20RA, PERP, NHSL1, LOC124900217, TXLNB, VTA1, NMBR, SF3B5, EPM2A, AL023806.1, AL138916.1, SAMD5, SASH1, ZC3H12D, KATNA1, LATS1, LOC645967, ENSG00000216621, RAET1K, ULBP3, AL450344.2, CCDC170, AL078582.2, VIP,
ENSG00000288520, AL355297.2, MIR4466, TMEM242, ENSG00000271040, AL117344.2, SYTL3, MIR3918, EZR, EZR-AS1, ENSG00000213076, MRPL18, AL109933.5, SFT2D1, LOC100289495, LOC441179, LOC107986550, AL354892.2, ERMARD, DYNLT2, RPL12P23, TBP, FAM20C, AC093627.3, PDGFA,
DNAAF5, PRKAR1B, COX19, CHLSN, AC073094.1, INTS1, MAFK, PSMG3, PSMG3-AS1, ELFN1, MIR4655, NUDT1, MIR6836, GNA12, CARD11, AC024028.1, FOXK1, MMD2, WIPI2, SLC29A4, TNRC18, AC092171.4, AC092171.2, MIR589, FBXL18,
AIMP2, PMS2, FAM220A, SMIM10L3, RAC1, INTS15, ZNF12, CCZ1B, LOC100533631, COXFA4, AC007029.1, AC004160.1, THSD7A, VWDE, SCIN, LOC107986768, ARL4A, BZW2, AHR, LOC101927609, ENSG00000283321, SNX13, ENSG00000279048, ENSG00000226522, TOMM7,
ENSG00000286703, MALSU1, PALS2, LOC100506236, ENSG00000288962, ENSG00000286507, ENSG00000276771, ENSG00000253552, HOXA5, HOXA-AS3, ENSG00000272801, ENSG00000273433, HOXA10-AS, MIR196B, HOXA10, HOXA10-HOXA9, HOXA13, ENSG00000243766, ENSG00000276609, AC005013.1, CHN2, AC004593.2, WIPF3, MTURN, LOC105375216,
NOD1, GGCT, PDE1C, AC018637.1, RP9P, NT5C3A, RP9, DPY19L1, ENSG00000287249, HERPUD2, HERPUD2-AS1, AC006960.3, AOAH-IT1, STARD3NL, ENSG00000231916, TRGV9, TRGV7, ENSG00000226212, TRG-AS1, TRGV5P, AMPH, INHBA, COA1, BLVRA, URGCP,
URGCP-MRPS24, ENSG00000241057, LINC00957, ENSG00000285596, ENSG00000290758, MIR6838, RPL32P18, ZMIZ2, PPIA, H2AZ2-DT, FASTKD4, ADCY1, IKZF1, COBL, AC006478.1, VSTM2A, ZNF713, ENSG00000249773, MRPS17, CHCHD2, ERV3-1, ENSG00000239985, CCT6A3P, VKORC1L1, ENSG00000249319,
LINC00174, LINC03011, RABGEF1P1, RABGEF1, AC027644.3, TMEM248, POM121, AC211476.2, MLXIPL, ENSG00000225969, EIF4H, GTF2I, RCC1L, ENSG00000275121, CCL26, LINC03009, POMZP3, SNRPBP1, SEMA3C, SEMA3A, SEMA3D, STEAP4, ZNF804B, ENSG00000105793, ENSG00000280440,
GATAD1, TMBIM7P, PEX1, RBM48, CDK6, CDK6-AS1, SGCE, PEG10, ENSG00000231170, DYNC1I1, ENSG00000279067, SDHAF3, TAC1, LMTK2, SMURF1, KPNA7, PDAP1, BUD31, ZNF394, ZKSCAN5, ZBED8L, GJC3, AC004522.3, TAF6, CNPY4,
LAMTOR4, ENSG00000288976, GAL3ST4, ENSG00000289760, TSC22D4, ENSG00000184414, ENSG00000289886, LRCH4, FBXO24, EPHB4, SLC12A9, SLC12A9-AS1, AC254629.1, CLDN15, IFT22, MIR4285, ENSG00000290830, MIR4467, POLR2J, POLR2J3-UPK3BL2, POLR2J3, RASA4, ENSG00000224415, PMPCB, SLC26A5,
SLC26A5-AS1, ORC5, EFCAB10, DUS4L, COG5, DUS4L-BCAP29, PNPLA8, LSMEM1, LOC107986837, TES, CAPZA2, ENSG00000235945, ENSG00000274606, WNT2, TSPAN12, ING3, WNT16, PTPRZ1, ENSG00000227573, IQUB, GCC1, PRRT4, ENSG00000229413, ENSG00000230715, ENSG00000243679,
RN7SL306P, AC011005.4, SMKR1, UBE2H, ENSG00000244036, ZC3HC1, KLF14, ENSG00000236281, CHCHD3, RNU6-92P, LRGUK, BPGM, AC083862.2, NUP205, MTPN, KIAA1549, UBN2, TBXAS1, HIPK2, AC005692.2, CASP2, ENSG00000231840, LOC154761, RNY3, AC073314.1,
ZNF862, AC093458.1, ENSG00000279536, AOC1, FASTK, TMUB1, ASB10, AC005486.1, ENSG00000241456, MIR3907, KMT2C, FABP5P3, RNA5SP250, ACTR3B, ENSG00000289146, AC005998.1, LOC101929998, AC009403.3, NOM1, ENSG00000289418, PTPRN2, AC004863.1, VIPR2, CLN8-AS1, KBTBD11-AS1,
AC019257.2, ENSG00000289473, ENSG00000289036, ENSG00000288782, ANGPT2, DEFB1, DEFA4, ENSG00000284728, ERI1, TNKS, PRSS51, LOC101929269, AF131216.5, FDFT1, AC069185.1, ENSG00000290829, FAM86B1, AC145124.1, FAM86B2-DT, FAM86B2, C8orf48, SLC7A2, MTUS1, MTUS1-DT, NAT1,
LOC124900256, ATP6V1B2, GFRA2, XPO7, NUDT18, HR, HRURF, REEP4, SORBS3, AC037459.3, PDLIM2, ENSG00000248235, BIN3, TNFRSF10B-AS1, LOXL2-AS1, SLC25A37, NKX3-1, AC107373.2, NEFL, KCTD9, CDCA2, PPP2R2A, DPYSL2, PNMA2, MIR6842,
MIR4287, ENSG00000253567, FZD3, RNA5SP259, ENSG00000290005, ENSG00000254086, PPP2CB, ENSG00000247134, AC091182.2, LOC102723701, ADRB3, FGFR1, LINC03042, AC069120.1, TACC1, AC067817.2, SFRP1, KAT6A, POLB, RNF170, HOOK3, MIR4469, AC091163.1, ENSG00000215177, AC024451.4,
UBE2V2, RNA5SP531, ENSG00000289275, ENSG00000253688, SNAI2, ENSG00000288761, ATP6V1H, RGS20, LOC105375840, CHCHD7, PLAG1, UBXN2B, CHD7, CLVS1, MTFR1, ARFGEF1, ARFGEF1-DT, C8orf34-AS1, AC103952.1, CASC9, ENSG00000276673, PEX2, ENSG00000288756, IL7, ENSG00000285744,
TPD52, ENSG00000253760, ZNF704, AC079209.2, ENSG00000290914, RALYL, CA2, ENSG00000253549, AC023194.3, CALB1, SLC26A7, TMEM67, AC084346.1, RAD54B, CFAP418, CFAP418-AS1, AC083836.1, GDF6, LAPTM4B, RPL30, ENSG00000288752, ERICH5, KCNS2, ENSG00000229625, COX6C,
AC105328.1, RNF19A, ANKRD46, SNX31, SLEAR, ZNF706, AP001330.1, RN7SL563P, ENSG00000253633, RIMS2, ENSG00000285982, ZFPM2, ENSG00000251003, RAD21, RAD21-AS1, MIR3610, ENPP2, TAF2, AP005717.2, ENSG00000272502, HAS2, SACK1A, ENSG00000253258, C8orf76, NDUFB9,
TATDN1, ZNF572, ENSG00000253438, KCNQ3, TG, PEG13, TRAPPC9, CHRAC1, ASTILCS, ENSG00000271959, MROH5, LOC124902031, AC025839.1, ADGRB1, LY6K, LY6H, RHPN1, RHPN1-AS1, GSDMD, AC067930.1, EPPK1, SHARPIN, MAF1, HSF1, BOP1,
MIR6849, MIR1234, CPSF1, AC233992.3, TMEM276-ZFTRAF1, TMEM276, PPP1R16A, C8orf82, ENSG00000255085, ENSG00000290885, RPL8, ZNF252P-AS1, ZNF252P, DDX11L5, ZNG1A, LINC01231, GLIS3, ENSG00000228322, PLPP6, SPATA6L, AL353151.2, PLGRKT, RIC1, INCR1, RANBP6,
AL596451.1, PTPRD, PTPRD-DT, ENSG00000289185, FREM1, PSIP1, BNC2, ADAMTSL1, HAUS6, AL591222.1, CAAP1, IFT74-AS1, LINGO2, TOPORS, ENSG00000288684, NDUFB6, TMEM215, DNAJA1, APTX, B4GALT1, B4GALT1-AS1, NFX1, AQP7, LOC105376020, ENSG00000231991,
ENSG00000227383, ENSG00000279336, NUDT2, KIF24, MYORG, DNAI1, FAM219A, RPP25L, DCTN3, ARID3C, SPATA31F3, STOML2, UNC13B, SPAG8, HRCT1, ENSG00000288571, ZBTB5, TRMT10B, DCAF10, SLC25A51, SHB, ENSG00000291061, AL354718.2, CNTNAP3B, ENSG00000284471,
ENSG00000184523, AL512625.2, ENSG00000232815, ENSG00000172014, ANKRD20A5P, ANKRD20A3P, ENSG00000290971, ENSG00000276386, PGM5-AS1, PIP5K1B, FXN, ENSG00000285130, CFAP95, CFAP95-DT, MAMDC2, SMC5, ENSG00000268364, CEMIP2, ABHD17B, C9orf85, ALDH1A1, RORB, NMRK1, OSTF1, PCA3,
TLE1, TLE1-DT, FRMD3-AS1, UBQLN1, UBQLN1-AS1, CTSL, SPIN1, LOC124902204, S1PR3, ENSG00000285907, IARS1, ZNF484, ENSG00000226668, ENSG00000291169, NINJ1, FAM120A, FAM120AOS, PTPDC1, SLC71A2, FBP1, MIR3074, MIR27B, MIR24-1, AL354861.3, LOC112268039,
RNU6-1160P, SLC35D2, HABP4, TSTD2, XPA, FOXE1, ANP32B, ANKS6, GALNT12, LOC124902229, COL15A1, ENSG00000270412, TGFBR1, SEC61B, ALG2, AL359710.1, STX17, ENSG00000255145, ALDOB, ENSG00000270982, AL359182.1, CT70, FSD1L, TAL2, ENSG00000234323,
RAD23B, LOC100288416, PTGR1, UGCG, SNX30, SNX30-DT, BSPRY, ORM2, AL157829.1, MEGF9, TRAF1, CNTRL, MIR4478, ZBTB6, RABGAP1, ENSG00000286718, MIR600HG, AC006450.1, NR6A1, RPL35, ARPC5L, ENSG00000289285, RN7SL30P, ZBTB43, ZBTB34,
GARNL3, LRSAM1, RPL12, LOC102723566, MIR4672, ST6GALNAC4, ENSG00000234771, PTGES2-DT, ENSG00000251184, NUP188, DOLK, ASB6, PTGES, TOR1B, ENSG00000224988, ENSG00000289933, PRDM12, EXOSC2, LAMC3, FAM78A, PRRC2B, POMT1, TSC1, MIR548AW, CELP,
ENSG00000290769, RPL7A, SURF1, SURF2, ADAMTSL2, OLFM1, PPP1R26, GPSM1, DKFZP434A062, PMPCA, ENTR1, LNCEGFL7OS, SNORA17B, SNHG7, EDF1, ENSG00000148362, FUT7, NPDC1, ENTPD2, AL807752.2, UAP1L1, MAN1B1, MAN1B1-DT, LRRC26, SSNA1,
ANAPC2, RNF229, ENTPD8, MIR7114, NSMF, MIR602, GTPBP6, LINC00685, PPP2R3B, AL732314.6, CD99P1, MIR6089, LINC03112, MID1, ARHGAP6, LIMK2P1, OFD1, TRAPPC2, RPL35AP37, ASB9, CA5B, ZRSR2, ENSG00000289237, RNU7-56P, RBBP7,
SCML2, PPEF1, SH3KBP1, RPS6KA3, CNKSR2, LOC124905258, MBTPS2, PTCHD1, PRDX4, TMEM47, PRRG1, ENSG00000250349, XK, LOC124905176, ENSG00000238123, ENSG00000235685, ATP6AP2, ENSG00000226641, ENSG00000237875, ENSG00000231566, ZNF674-AS1, ZNF674, SLC9A7, NDUFB11, RBM10,
ENSG00000196741, ENSG00000235636, ARAF, ENSG00000289890, MIR4769, ENSG00000188459, ZNF81, ZNF182, SPACA5, ZNF630, AC244636.3, FTSJ1, SUV39H1, AC231533.1, TFE3, CCDC120, PPP1R3F, ENSG00000286181, ENSG00000290184, KANTR, AL591212.1, ENSG00000235262, RPL7AP71, TRO, UBQLN2,
LINC01278, MTMR8, LAS1L, MSN, AR, YIPF6, ENSG00000289038, NALF2, LOC105373244, FOXO4, MED12, ZMYM3, INGX, OGT, LOC100129291, PIN4, CITED1, FTX, ENSG00000277922, RLIM, PBDC1, MAGT1, TSPAN6, CSTF2, TRMT2B,
BTK, RPL36A, RPL36A-HNRNPH2, ARMCX6, ARMCX5, GPRASP1, TCEAL8, TCEAL9, LL0XNC01-250H12.3, TCEAL4, CLDN2, MORC4, DNAAF6, NUP62CL, COL4A6, COL4A5, NXT2, CHRDL1, PAK3, LRCH2, PLS3, WDR44, ZCCHC12, LINC01285, SLC25A5,
SLC25A5-AS1, NKRF, ENSG00000289864, MIR766, RPL39, LOC107985694, ENSG00000101883, NKAPP1, LAMP2, MCTS1, STAG2, ENSG00000232412, ENSG00000225046, FIRRE, STK26, GPC3, ENSG00000235813, MOSPD1, MAP7D3, ENSG00000291054, KRT8P6, ATP11C, HAPSTR2, L29074.1, IDS,
ENSG00000241489, HMGB3, VMA21, AF274853.1, GABRQ, NSDHL, CETN2, ZNF185, TREX2, ENSG00000224963, ATP2B3, ABCD1, IDH3G, PDZD4, ENSG00000284987, TMEM187, MIR718, TKTL1, EMD, RPL10, AC245140.2, ATP6AP1, ATP6AP1-DT, PLXNA3, FAM3A,
G6PD, GAB3, EEF1A1P31, CMC4, BRCC3, MTCP1, SPRY3, TRPC6P1
